FOXI2 (forkhead box I2)
Homo sapiens, ChEA3 tissue library, heart

Content: genes co-expressed with the factor in samples of this tissue

Co-expressed genes (300):
DSCAM, GLYATL2, RP11-1275J23.3, GLYATL1P2, TRPM6, RP11-142C4.5, AMOT, RFX6, RP11-1396O13.2, GLYATL1P4, OR51Q1, ATOH1, NASP, APELA, RP11-142C4.4, EPHA6, RPL17P22, RP6-149D17.1, UNC5D, ERVV-2, FOXA1, DGKK, NCAPD2P1, RP11-91J3.1, STXBP5L,
SALL1, ST8SIA3, PLPPR1, ZNF280C, FLRT3, HNF1B, CTAGE14P, CCKBR, FKBP1AP2, OVOL2, NR6A1, POLA1, TPM3P6, ESRP1, BRCC3P1, NUCLEOLIN, TOX3, AL121578.5, RP11-268I9.1, RPL5, SOFU1, SEPTIN3, IGSF21, WDHD1, PTPN13,
KIT, SPRY4, CASK, HHEX, RAB25, CLDN2, DEPDC1B, CHRNA3, MTAPP2, CPSF3, CBX1, RP11-162A23.5, TCP11X2, SLC10A4, PRDM1, RP11-420K14.3, AIM2, RGPD1, CLVS2, UGT3A2, THAP5P1, LINGO2, RP11-235G24.2, BRWD3, PEG10,
RP11-1396O13.1, RP11-576C12.1, SYTL5, KCNK10, LAGE3P1, ENPP2, PET117, SCAF4, HNRNPD, OR7E117P, KIF15, IGLON5, CAPN13, PRRC2C, FGD6, EXPH5, NPM1P43, SMARCC1, CTD-2339M3.1, NLN, AC023283.1, NEK3, FNBP1L, CCDC88C, CAB39P1,
PROKR1, KIF5C, RP11-551G24.2, CTC-260E6.7, ADAM28, RP11-65E22.2, BNIP3P22, PDCL3P3, MKI67, PNN, GLYATL1P1, RPS20P21, MINAR1, CNTNAP4, SEMA3E, TTLL6, CTC-287O8.1, FAM184A, KIAA1958, ST8SIA2, VN1R82P, CSE1L, RP11-624D20.1, SIN3A, DYDC2,
CHRNB4, LMX1B, ANKRD45, PROM1, HNRNPA2B1, VAX1, ZNF280B, ADAM22, CDCA7, SMC1A, SOST, TPM3P9, SYT10, CCDC34, PNKDP1, ACVR2B, AC104389.32, MSH2, CD24, CYP4X1, LMO2, STRBP, NKX2-3, ZNF93, CCDC150,
TMPRSS2, RPL7P50, RP5-1174J21.2, H3P6, COL19A1, BUB1B, CHST9, JADE3, PRKX, CSTF3, CXCR4, RP11-411B10.4, AC012501.3, NEFH, ARHGAP19, ZNF280A, DLGAP5, PSKH2, ZSCAN21, TRIM71, RNASEH1P1, POLHP1, RASSF10, LL0XNC01-116E7.1, POU2F1,
GABRA3, KIF4A, NLGN4X, NCAPH, TMEM31, CDC7, SLC25A39P1, LEMD1, RDM1, AADAT, NME8, CCDC77, STIL, PPM1H, KSR2, FANCI, USP51, SPTSSB, FOXA3, ALDH7A1, RP11-1035H13.3, RP11-420K14.6, CGN, PSIP1, H2BW2,
TAS2R6P, EXO1, OTX1, MYO6, AURKAP1, PASK, NKX2-2, TUBB, GGT2P, ACSBG2, SBK1, GLYATL1, ZNF391, SKA1, GRIA3, B3GAT1, EML5, WNK3, KDM1A, ZNF649, APOM, RAD51AP1, SLC17A8, TRIM6, BTF3L4P1,
TXLNG, UTP3, NNAT, NEO1, CYP26C1, BCORL1, PRR14L, RP11-332O19.2, NKAIN1, TESMIN, XRCC5, SSBP3, CRIPTOP7, HNRNPA3, ARHGAP11A, DCX, HMGB1P23, BNIP3P17, RTN1, ANKDD1B, RUBCNL, CPAP, RAB3C, TET1, ELMO1,
CLEC2A, RP11-686N4.1, RMI2, ANKRD20A18P, NPY, GLYATL1B, SAAL1, RP11-298I3.5, EZH2, BLM, AIF1L, MGME1, RUMY2, ZBTB9, PLK4, PAX1, NUP50, MFAP1, BRD7, RAD54L, SALL4, FZD5, GRPR, AC254944.1, WFDC2,
RP11-214K3.5, ITLN2, PTPN2P1, FUBP1, PHF21B, LRRC4, COX5BP6, UTP14A, AC079781.7, FBXO5, RP11-712B9.6, VANGL2, POLD3, HNRNPH3, SRRM1, FANCD2, ZNF608, RPL12P29, NPM1, RP11-599J14.2, SLC2A3P1, HSP90AB1, DTL, FIRRM, COL4A6
